Gene list: colour
Species: Homo sapiens
Database: Harmonizome dataset GeneRIF Biological Term Annotations
Set type: biological term
Association: gene-biological term associations from literature-supported statements describing functions of genes
Measurement: association by literature curation

Genes (11):
ABCB1, HERC2, MC1R, OCA2, POMC, SLC24A5, SLC45A2, SLCO1B1, SLCO1B3, TP53, TPMT
